Set: STX17-AS1
Species: Homo sapiens
Database: Enrichr library lncHUB lncRNA Co-Expression
Set type: genes whose expression correlates most with the named gene across public RNA-seq samples
Resource: https://amp.pharm.mssm.edu/lnchub/

Genes (100):
- COX17 (cytochrome c oxidase copper chaperone COX17)
- SWI5 (SWI5 homologous recombination repair protein)
- ATP6V1G1 (ATPase H+ transporting V1 subunit G1)
- CDNF (cerebral dopamine neurotrophic factor)
- PYM1 (PYM1 exon junction complex associated factor)
- METTL25B (methyltransferase like 25B)
- DPM3 (dolichyl-phosphate mannosyltransferase subunit 3, regulatory)
- CCDC159 (coiled-coil domain containing 159)
- TMEM223 (transmembrane protein 223)
- MGST2 (microsomal glutathione S-transferase 2)
- SMDT1 (single-pass membrane protein with aspartate rich tail 1)
- NDUFAF3 (NADH:ubiquinone oxidoreductase complex assembly factor 3)
- MCEE (methylmalonyl-CoA epimerase)
- SERGEF (secretion regulating guanine nucleotide exchange factor)
- NUDT16L1 (nudix hydrolase 16 like 1)
- PIGH (phosphatidylinositol glycan anchor biosynthesis class H)
- TZMP1 (transition zone microprotein 1)
- UQCC5 (ubiquinol-cytochrome c reductase complex assembly factor 5)
- ATP5IF1 (ATP synthase inhibitory factor subunit 1)
- MRPL54 (mitochondrial ribosomal protein L54)
- YBEY (ybeY metalloendoribonuclease)
- C11orf71 (chromosome 11 open reading frame 71)
- BORCS7 (BLOC-1 related complex subunit 7)
- JAGN1 (jagunal vesicle mediated transporter 1)
- WBP1 (WW domain binding protein 1)
- ATP5MK (ATP synthase membrane subunit k)
- PCBD1 (pterin-4 alpha-carbinolamine dehydratase 1)
- CCDC28A (coiled-coil domain containing 28A)
- IVD (isovaleryl-CoA dehydrogenase)
- NDUFA2 (NADH:ubiquinone oxidoreductase subunit A2)
- TRPT1 (tRNA phosphotransferase 1)
- RPL24 (ribosomal protein L24)
- MRPL57 (mitochondrial ribosomal protein L57)
- TSTD1 (thiosulfate sulfurtransferase like domain containing 1)
- TM7SF2 (transmembrane 7 superfamily member 2)
- TMEM205 (transmembrane protein 205)
- PTRHD1 (peptidyl-tRNA hydrolase domain containing 1)
- NDUFA7 (NADH:ubiquinone oxidoreductase subunit A7)
- EIF4EBP3 (eukaryotic translation initiation factor 4E binding protein 3)
- SYNE4 (spectrin repeat containing nuclear envelope family member 4)
- KLHDC9 (kelch domain containing 9)
- TMEM219 (transmembrane protein 219)
- C11orf52 (chromosome 11 open reading frame 52)
- ECI1 (enoyl-CoA delta isomerase 1)
- EDF1 (endothelial differentiation related factor 1)
- CHCHD5 (coiled-coil-helix-coiled-coil-helix domain containing 5)
- DNAJC4 (DnaJ heat shock protein family (Hsp40) member C4)
- MISO1 (mitochondrial inner membrane subdomain organizer 1)
- ELAC1 (elaC ribonuclease Z 1)
- C10orf143 (chromosome 10 open reading frame 143)
- SMIM26 (small integral membrane protein 26)
- MRPL53 (mitochondrial ribosomal protein L53)
- CUTA (cutA divalent cation tolerance homolog)
- HDDC3 (HD domain containing 3)
- TOMM20L (translocase of outer mitochondrial membrane 20 like)
- INO80B-WBP1 (INO80B-WBP1 readthrough (NMD candidate))
- NDUFV3 (NADH:ubiquinone oxidoreductase subunit V3)
- NDUFB1 (NADH:ubiquinone oxidoreductase subunit B1)
- NDUFA3 (NADH:ubiquinone oxidoreductase subunit A3)
- NDUFV2 (NADH:ubiquinone oxidoreductase core subunit V2)
- OXSM (3-oxoacyl-ACP synthase, mitochondrial)
- ZNF524 (zinc finger protein 524)
- FMC1 (formation of mitochondrial complex V assembly factor 1)
- DNAJC30 (DnaJ heat shock protein family (Hsp40) member C30)
- TMEM42 (transmembrane protein 42)
- SURF1 (SURF1 cytochrome c oxidase assembly factor)
- COX14 (cytochrome c oxidase assembly factor COX14)
- PIGP (phosphatidylinositol glycan anchor biosynthesis class P)
- MRPL41 (mitochondrial ribosomal protein L41)
- CHCHD1 (coiled-coil-helix-coiled-coil-helix domain containing 1)
- C19orf73 (chromosome 19 open reading frame 73)
- MRPL43 (mitochondrial ribosomal protein L43)
- KGD4 (alpha-ketoglutarate dehydrogenase subunit 4)
- ABHD14A (abhydrolase domain containing 14A)
- SDHAF4 (succinate dehydrogenase complex assembly factor 4)
- NMRK1 (nicotinamide riboside kinase 1)
- MMAB (metabolism of cobalamin associated B)
- PEBP1 (phosphatidylethanolamine binding protein 1)
- MTARC1 (mitochondrial amidoxime reducing component 1)
- PHPT1 (phosphohistidine phosphatase 1)
- ISCA2 (iron-sulfur cluster assembly 2)
- MRPL40 (mitochondrial ribosomal protein L40)
- HSD17B8 (hydroxysteroid 17-beta dehydrogenase 8)
- FKBP2 (FKBP prolyl isomerase 2)
- SVIP (small VCP interacting protein)
- SEC61B (SEC61 translocon subunit beta)
- TEX264 (testis expressed 264, ER-phagy receptor)
- COX7C (cytochrome c oxidase subunit 7C)
- ALG14 (ALG14 UDP-N-acetylglucosaminyltransferase subunit)
- UQCRQ (ubiquinol-cytochrome c reductase complex III subunit VII)
- COX16 (cytochrome c oxidase assembly factor COX16)
- PEX7 (peroxisomal biogenesis factor 7)
- COQ4 (coenzyme Q4)
- SLC25A38 (solute carrier family 25 member 38)
- TMEM256 (transmembrane protein 256)
- ABHD14B (abhydrolase domain containing 14B)
- ALG2 (ALG2 alpha-1,3/1,6-mannosyltransferase)
- SIL1 (SIL1 nucleotide exchange factor)
- SMIM7 (small integral membrane protein 7)
- CFAP68 (cilia and flagella associated protein 68)
